# Cholestasis

Organism: Homo sapiens
Source: Harmonizome dataset ClinVar Gene-Phenotype Associations 2025
Set type: phenotype
Association: gene-phenotype associations by crowd-sourced curation
Measurement: genetic association by literature curation

Genes (12):
- ABCB11 (ATP binding cassette subfamily B member 11)
- ABCB4 (ATP binding cassette subfamily B member 4)
- ATP8B1 (ATPase phospholipid transporting 8B1)
- EHHADH (enoyl-CoA hydratase and 3-hydroxyacyl CoA dehydrogenase)
- KIF12 (kinesin family member 12)
- MYO5B (myosin VB)
- NR1H4 (nuclear receptor subfamily 1 group H member 4)
- SLC51A (solute carrier family 51 member A)
- TJP2 (tight junction protein 2)
- USP53 (ubiquitin specific peptidase 53)
- VPS33B (VPS33B late endosome and lysosome associated)
- ZFYVE19 (zinc finger FYVE-type containing 19)

